GO term: negative regulation of binding of sperm to zona pellucida
Species: Homo sapiens
Database: Gene Ontology annotations
Description: Any process that stops, prevents or reduces the frequency, rate or extent of binding of sperm to the zona pellucida.
Identifier: GO:2000360
Parent terms: is a negative regulation of cellular process; is a negative regulation of reproductive process; is a regulation of binding of sperm to zona pellucida
Regulates: negatively regulates binding of sperm to zona pellucida
Aspect: biological process
Evidence codes: IDA direct assay; IEA electronic annotation; ISS sequence or structural similarity

Genes annotated directly (3):
- ASTL (astacin like metalloendopeptidase): involved in, IEA; ISS PMID:22472438
- ZP3 (zona pellucida glycoprotein 3): involved in, IDA PMID:18667750
- ZP4 (zona pellucida glycoprotein 4): involved in, IDA PMID:18667750
